# STK32C (serine/threonine kinase 32C)

Organism: Homo sapiens
Source: KEA3, GTEx.coexp library
Content: genes co-expressed with the kinase across GTEx samples

Co-expressed genes (300):
CTNND2, ABHD8, AJAP1, SEMA6B, DLL3, KBTBD11, KCTD17, CGREF1, DGKZ, FDX2, SNN, CDK5R2, LINC02282, RASGEF1A, KIRREL3, ADGRA1, CEND1, SMIM45, PPP4R4, SNX32, CYP46A1, KIAA1549L, PGBD5, WNT10B, SP9,
RTN3, FAM171B, CA11, IDS, FBXL16, CACNG8, CPLX1, C1QTNF4, VSTM2B, PRKCB, PIANP, LRRTM3, NRSN1, TMEM271, FAM81A, SNPH, LMTK3, HSPBP1, CDH8, DLG2, DPP10, AK5, DEAF1, GNAO1, CACNG3,
JAKMIP1, COL26A1, FRMPD4, AP1S1, KCNF1, RNF157, GABRB3, DPF1, PPP2R2C, LIMK1, CELF4, GAP43, RNFT2, ICAM5, CAMK1G, KCNV1, CDK5, SORCS3, PRRT3, C11orf87, HSD11B1L, KCNQ3, CRACDL, WNT7A, NRG3,
PPP1R16B, NSG2, CHN1, TAGLN3, YJEFN3, CIT, CCK, KCTD16, SLC1A2, CFAP20DC-AS1, PRKAR1B, MAP2, CALM3, KCNH3, JPH3, ACTR3B, CADM2, MYT1L, KCNN1, CSMD1, HCN2, DMTN, RAB6B, PNMA8B, THY1,
TSPAN7, ZDHHC22, GPR45, CNNM1, NGEF, GNB1, NCS1, CAMK2A, PSD, KCNAB2, EPB41L1, LINGO1, CDH9, PCYT1B, PPP1R9B, LRRTM2, ANKRD24, ITPKA, PACSIN1, STOML1, PPFIA2, ARF3, ADGRB2, DCX, DCLK2,
LINC01793, RASL10A, CAMKV, CSMD3, GNG3, SH2D5, LINC01122, WSB2, DLG4, RIMS4, C2orf80, DACH2, SERP2, PLPPR5, RGS7, PTPRD-DT, ELFN2, SNAI3-AS1, GABRA2, B3GAT1, CSRNP3, PRMT8, ANKS1B, EPHX4, PNMA3,
DLGAP3, GAD1, ATP6V1H, EVI5L, GRIN1, SCAMP5, KCNIP4, LRRTM1, ACOT7, DCTN1-AS1, NCAN, CASKIN1, KCNK4, ADORA1, TMEM132D, KCNJ4, PRKCG, CAMK2N1, LGI1, ZNF365, CTXN1, PCDH8, TMEM59L, SULT4A1, FBLL1,
NETO1, BEX1, BRINP2, CEP15, LIN28B-AS1, GRM7, ASPNAT, KCNIP1, ATXN7L3, CSPG5, FXYD7, DLGAP2, MAPK10, GRIA3, GRIN2B, STMN3, NIM1K, FBXL19, LRTM2, LYRM9, SYT5, SYN1, KIAA0319, CDH4, BAIAP2-DT,
CHST1, SHISA7, BTBD9, RAB3A, HABP4, LRRC7, KIF1A, LZTS1, PLPPR4, CHRM1, PDZD4, SYN2, NSF, CLEC2L, RNF208, MAP7D2, C1orf216, FAIM2, ENTREP2, ATCAY, BRSK1, CHCHD6, HAR1B, MMP17, CHRNB2,
JPH4, SEPTIN5, GLRB, BRINP1, FOXG1, ARNT2, FSD1, CAMKK1, ADGRB1, SEPTIN3, KIF3C, LANCL2, CACNG7, NOL4, NECAB1, PALM, ZNF428, MIR124-2HG, FKBP1B, ERI3, GDAP1L1, PHF24, NRSN2, SLC25A23, CELF5,
CDIP1, KIF5A, LRRC4C, FAM120A2P, TCEAL5, CHST10, MAP1A, VSTM2A-OT1, VSTM2A, NRGN, PTPRN2, PPP2R2B, GRIA2, TMEM121, CPNE6, PPP3R1, CCM2, CCDC106, CDK5R1, NOVA2, MAP3K10, DISP3, CTNNA2, ASTN1, PLPPR3,
MGAT5B, PNMA2, EFNB3, WASF1, CELF2-DT, NCAM2, MORN4, SNTG1, SYN3, OLFM1, APBA1, TTBK1, MCF2L2, RUNDC3A, LRRC4B, NYAP1, CACNA1E, HPCAL4, FBXO41, AGBL4, SMIM10L2A, NECAB2, SVOP, PIN1, BEX5
